# GUS1

Organism: Saccharomyces cerevisiae
Source: YeastEnrichr library PPI Hubs BioGRID 2018
Set type: interaction partners of the named gene

Genes (106):
SSM4, BFR1, DIG2, ERV14, ATG12, DAD2, RLP7, IKS1, SPT21, SBA1, MES1, DBF2, DSN1, RFC4, PSK1, CIR1, GPA2, SBP1, YNCC0008W, TEM1, ERB1, FRK1, PMT1, CDC12, QRI1,
RVB2, UBC, PTC6, KCC4, TMA108, TIF4631, MMS22, RTS1, RTK1, MCK1, YOR097C, SKS1, tM(CAU)Q1, RAD53, CDC28, SEC10, YKR104W, KIN82, SPS1, PMP1, YRB2, MEC1, UBP3, TOM1, STE20,
NAB2, YCK2, RAD51, DBP10, RSP5, DHH1, RPL43B, CDC15, YCK1, BUD3, SLX4, CSM3, PRK1, KSP1, HSP104, LAP2, BCK1, SLD2, PRR1, PRP40, SAM50, AIM4, BIK1, LSM1, RPN11,
URN1, KSS1, YTA6, IME2, POC4, TEF4, RPC40, SEN15, SKM1, TGL5, SSB2, RVB1, ARC1, UBA4, HFA1, RPA135, PHO11, YIG1, YPL245W, PXA2, RMP1, NFT1, BRE5, HEK2, DPP1,
ESA1, PSA1, RCK1, IRE1, SPT10, HTZ1
